Breast_Hodgson05_12genes
Homo sapiens, GeneSigDB

Table 2. Comparison of genes mapping to the human and mouse ERBB2 amplicons Signature has both mouse and human ids

Tissue: Breast
Study organism: Human
Platform: Custom cDNA Array
Source paper: PMID 16266989, Table21

Genes (12):
NEUROD2, GRB7, ERBB2, PGAP3, ZPBP2, STARD3, MIEN1, PNMT, PPP1R1B, TCAP, ORMDL3, IKZF3
